Gene set: PMC9563374-Table 1.Xlsx-11 DM-Dermatomyositis DM DMPK
Species: Homo sapiens
Database: Enrichr library Rummagene kinases
Study: PMC9563374
Set type: gene sets mined from supplementary tables of open-access papers
Resource: https://rummagene.com/

Genes (79):
VEGFC, TGFB3, TLR3, MX1, TNFSF10, C5, HARS1, CCL8, CCL3L1, IFNA14, TNF, NFKB2, CXCL10, MX2, TNFRSF13C, IL2, CXCR3, MAP1LC3A, S100A9, BECN1, C8A, CCL18, TNFRSF1B, VEGFA, IFNA16,
NFKB1, TNFSF13B, IL1B, IFNA2, LGALS9C, IL10, HMGB1, CCL2, IL23A, TGFB2, IL6, C3, IFNA6, C8B, IFNA10, VEGFB, CCL3, FGA, IFNA13, S100A8, CCL4L1, CCL21, C6, CCL11, TGFB1,
MAP1LC3B, IL18, IL15, HARS2, LGALS9, LGALS9B, IFNA4, IFNA7, C9, IFNA17, CXCL9, CCL20, ISG15, IFNA8, CCL4L2, CCL13, IFNA1, CCL3L3, C7, TLR7, IFNA21, MAP1LC3B2, IL1A, IFNB1, VEGFD,
IL17A, CCL4, CCL19, IFNA5
